DisGeNET
Organism: Homo sapiens
Source: Enrichr
Each entry lists genes associated with a disease.

HSD3B7, MPI, CYP7B1, RPE65, CYP39A1 (Deficiency of isomerase)
CYP17A1, HMGCL, POMC, CYP2B6, CYP4F3, TXNRD1, HSD17B6 (Deficiency of lyase)
CYP17A1, POMC, CYP24A1, CYP2B6, CYP11B2, CYP11B1 (Deficiency of monooxygenase)
MSRA, ACOX1, PNPO, FAH, DECR1 (Deficiency of oxidase)
G6PC1, PHKG2, PHKA2, PHKB, APRT (Deficiency of phosphorylase kinase)
AR, C4B, CYP21A1P, TBL1XR1, CYP2B6, CYP21A2, CYP4F3, HLA-B (Deficiency of steroid 21-monooxygenase)
AR, PTH, IL6, POR, LHB, HSD3B2, IGF1 (Deficiency of testosterone biosynthesis)
IL2RA, MGAT5, CTLA4, MGAT1, IL2, IL7R (Deficiency of vitamin D3)
SLC35A3, PKHD1, DYNLT2B, ARHGEF2, FOXL2, ADGRG1 (Deformity)
ATP4A, ALPL, SHOX, ATP12A, EXT1, PHEX (Deformity of bone)
SHH, HGD, SPR, LRP4, SOST (Deformity of the nose)
WASHC5, SPAST, ATL1, NIPA1, PLP1, SPG7, SOD1, SPG11 (Degeneration of the lateral corticospinal tracts)
CXCR3, HMOX1, BCL2, LCN2, IL18, F5 (Delayed Graft Function)
SMARCB1, GJA1, NPHS1, CTSK, FAM20A, ROR2, KCNJ2, RUNX2 (Delayed eruption of permanent teeth)
EXTL3, BGN, IHH, HOXA13, RMRP, LONP1, MATN3 (Delayed maturation of wrist bone)
EXTL3, BGN, IHH, HOXA13, RMRP, LONP1, MATN3 (Delayed ossification of carpal bones)
DPYSL2, TH, HLA-A, DRD2, DRD4 (Delusional disorder)
MAPT, PRNP, APOE, PITX3, SNCA (Dementia in Parkinson's disease)
GSN, CST3, PRNP, GPC1, ITM2B, TARDBP, CRHR2 (Dementia, familial British)
GSN, TTR, CST3, PRNP, GPC1, SYP, CLU, ITM2B (Dementia, familial Danish)
MAT1A, MOG, PMP22, IGF1, MBP, SIRT1, TP53, QKI (Demyelination)
PPIG, FADD, CNNM4, FGF3, DSPP (Dental Diseases)
AIMP2, POLDIP2, RNF19A, GRAP2, CRK, MAPK1, MAPK14 (Dental White Spot)
CDH11, SMOC2, SSUH2, VPS4B, DSPP (Dentin dysplasia, type 1)
APP, TOMM40, ABCA7, PSEN1, PSEN2, GNE, SORL1, TREM2 (Deposits immunoreactive to beta-amyloid protein)
LMNA, COL3A1, COL5A1, PYCR1, TGFBR2, ZMPSTE24, PPP1CB (Dermal translucency)
DIAPH2, HDAC6, LIF, PTPN11, BRAF, TP53 (Desmoplastic infantile astrocytoma)
SFTPB, ABCA3, SFTPC, CXCR4, IL13, SPP1 (Desquamative interstitial pneumonia)
KCNJ11, ABCC8, KCNA3, INS, GCK (Developmental Delay, Epilepsy, and Neonatal Diabetes)
MECP2, RPS6KA3, CRH, ERCC6, VDAC1, ABAT, FOLR1 (Developmental Psychomotor Disorders)
ACAN, KIF5A, CCDC88A, GLB1, ZNHIT3, NUP62, VPS11, MCOLN1 (Developmental stagnation)
MT-TL1, MT-TE, GCG, TRE-TTC3-1, MT-TK, RAPGEF5 (Diabetes-deafness syndrome maternally transmitted (disorder))
AKR1B1, CAPN5, CACNA1C, CAPN3, CAPN1, CAPN2, SORD (Diabetic cataract)
DBA2, RPL11, RPS19, RPS7 (Diamond-Blackfan Anemia 1)
IL17A, UNC13D, PRF1, TIMP1, IL17F, SPP1 (Dianzani autoimmune lymphoproliferative syndrome)
ROBO4, FRAS1, FREM2, FBN1, GLI3 (Diaphragm, Complete Agenesis Of)
CHRNG, TRIP4, IGHMBP2, PLOD3, STRA6, ZFPM2, MTM1 (Diaphragmatic Eventration)
COL6A1, COL12A1, COL6A3, SLC52A3, COL6A2, TRPV4, TTN (Diaphragmatic paresis)
KDM5C, CHSY1, NHS, MGAT2, PACS1, UBE3B (Diastema of Teeth)
ACADVL, ACADL, SLC25A20, SLC52A1, HADH (Dicarboxylic aciduria)
